Organism: Homo sapiens
Source: Alliance of Genome Resources disease annotations
Evidence codes: IAGP association of genotype and phenotype

Associated genes (3):
- CNTNAP2 (contactin associated protein 2): implicated, IAGP PMID:25895914
- F5 (coagulation factor V): implicated, IAGP PMID:15026880
- FOXP2 (forkhead box P2): implicated, IAGP PMID:20923434

Shown not to apply (1):
- FOXP2 : not implicated, IAGP PMID:20923434

Further genes annotated to more specific terms (2):
AP4E1, POLG

Disease: articulation disorder
A speech disorder that involves mispronouncing speech sounds by omitting, distorting, substituting, or adding sounds which can make speech difficult to understand.
Identifier: DOID:4186
Synonyms: articulation disorders; articulation impairment; developmental articulation disorder; developmental articulation disorders; disarticulation disorder; disarticulation disorders
Parent terms: is a speech disorder
Child terms with annotated genes: stuttering (1); Dysarthria (1)
